H4C9 (Homo sapiens): relations recorded in curated interaction databases (part 3 of 3)

H4C9 interacts with RPL11 (BioGRID) [PMID 30804502]; RPL12 (BioGRID) [PMID 30804502]; RPL13 (BioGRID) [PMID 30804502]; RPL13A (BioGRID) [PMID 30804502]; RPL14 (BioGRID) [PMID 30804502]; RPL15 (BioGRID) [PMID 30804502]; RPL17 (BioGRID) [PMID 30804502]; RPL18 (BioGRID) [PMID 30804502]; RPL18A (BioGRID) [PMID 30804502]; RPL19 (BioGRID) [PMID 30804502]; RPL21 (BioGRID) [PMID 30804502]; RPL22 (BioGRID) [PMID 30804502]; RPL23 (BioGRID) [PMID 30804502]; RPL23A (BIND/BioGRID) [PMID 15688037, 30804502]; RPL24 (BioGRID) [PMID 22863883, 30804502]; RPL26 (BioGRID) [PMID 30804502]; RPL27 (BioGRID) [PMID 30804502]; RPL27A (BioGRID) [PMID 30804502]; RPL28 (BioGRID) [PMID 30804502]; RPL29 (BioGRID) [PMID 30804502]; RPL3 (BioGRID) [PMID 30804502]; RPL31 (BioGRID) [PMID 30804502]; RPL32 (BioGRID) [PMID 30804502]; RPL34 (BioGRID) [PMID 30804502]; RPL35 (BioGRID) [PMID 30804502].
H4C9 interacts with RPL35A (BioGRID) [PMID 30804502]; RPL36 (BioGRID) [PMID 30804502]; RPL36A (BioGRID) [PMID 30804502]; RPL38 (BioGRID) [PMID 30804502]; RPL39 (BIND) [PMID 15688035]; RPL4 (BioGRID) [PMID 30804502]; RPL5 (BioGRID) [PMID 30804502]; RPL6 (BioGRID) [PMID 30598506, 30804502]; RPL7 (BioGRID) [PMID 30804502]; RPL7A (BioGRID) [PMID 30804502]; RPL7L1 (BioGRID) [PMID 30804502]; RPL8 (BioGRID) [PMID 30804502]; RPLP1 (BioGRID) [PMID 30804502]; RPLP2 (BioGRID) [PMID 30804502]; RPN1 (BioGRID) [PMID 30804502]; RPN2 (BioGRID) [PMID 30804502, 34079125]; RPP38 (BioGRID) [PMID 30804502]; RPRD1B (BioGRID) [PMID 27248496, 30804502]; RPRD2 (BioGRID) [PMID 30804502]; RPS10 (BioGRID) [PMID 30804502]; RPS11 (BioGRID) [PMID 30804502]; RPS12 (BioGRID) [PMID 30804502]; RPS13 (BioGRID) [PMID 30804502]; RPS14 (BioGRID) [PMID 30804502]; RPS15 (BioGRID) [PMID 33961781].
H4C9 interacts with RPS16 (DIP) [PMID 26751069]; RPS17 (BioGRID) [PMID 30804502]; RPS18 (BioGRID) [PMID 30804502]; RPS19 (BioGRID) [PMID 30804502]; RPS2 (BioGRID) [PMID 30804502]; RPS20 (BioGRID) [PMID 30804502]; RPS23 (BioGRID) [PMID 30804502]; RPS25 (BioGRID) [PMID 30804502]; RPS27A (IntAct/BioGRID) [PMID 24502978, 30021884, 30804502]; RPS28 (BioGRID) [PMID 30804502]; RPS3A (IntAct/BioGRID) [PMID 30021884, 30804502]; RPS4X (BioGRID) [PMID 30804502]; RPS5 (BioGRID) [PMID 30804502]; RPS6 (BioGRID) [PMID 30804502]; RPS6KA3 (IntAct/BioGRID) [PMID 31980649]; RPS6KA5 (BioGRID) [PMID 15010469]; RPS7 (BioGRID) [PMID 30804502]; RPS8 (BioGRID) [PMID 30804502]; RRBP1 (BioGRID) [PMID 27248496, 30804502]; RREB1 (BioGRID) [PMID 30804502]; RRM2B (BIND) [PMID 15765097]; RRP1 (BioGRID) [PMID 27248496, 30804502]; RRP12 (BioGRID) [PMID 27248496, 30804502]; RRP15 (BioGRID) [PMID 30804502]; RRP1B (IntAct/BioGRID) [PMID 19710015, 30804502].
H4C9 interacts with RRP7A (BioGRID) [PMID 30804502]; RRP8 (BioGRID) [PMID 30804502]; RRP9 (BioGRID) [PMID 30804502]; RSF1 (BioGRID) [PMID 28855339, 35831314]; RSL1D1 (BioGRID) [PMID 30804502]; RSL24D1 (BioGRID) [PMID 30804502]; RSRC1 (BioGRID) [PMID 30804502]; RTCB (BioGRID) [PMID 27248496, 30804502]; RTN1 (BioGRID) [PMID 33961781]; RTRAF (BioGRID) [PMID 27248496]; RUFY1 (BioGRID) [PMID 36282215]; RUNX1 (BioGRID) [PMID 30804502]; RUVBL1 (IntAct/BioGRID) [PMID 24463511, 29643506, 30804502]; RUVBL2 (IntAct/BioGRID) [PMID 24463511, 29643506, 30804502, 35271311]; RYBP (BioGRID) [PMID 30804502]; SAFB (BioGRID) [PMID 30804502]; SAFB2 (BioGRID) [PMID 30804502]; SAMD1 (BioGRID) [PMID 30804502]; SAMD4A (BioGRID) [PMID 30804502]; SAP130 (BioGRID) [PMID 30804502]; SAP18 (BioGRID) [PMID 30804502]; SAP30 (BioGRID) [PMID 30804502]; SAP30BP (BioGRID) [PMID 30804502]; SAP30L (BioGRID) [PMID 30804502]; SAR1A (BioGRID) [PMID 35844135].
H4C9 interacts with SART1 (BioGRID) [PMID 30804502]; SCAF1 (BioGRID) [PMID 30804502]; SCAF11 (BioGRID) [PMID 30804502]; SCAF4 (BioGRID) [PMID 30804502]; SCARA5 (BIND) [PMID 15765097]; SCD (BioGRID) [PMID 30804502]; SCHIP1 (BIND) [PMID 15688037]; SCML2 (BioGRID) [PMID 27248496, 30804502]; SDCBP (BioGRID) [PMID 30804502]; SEC22B (BioGRID) [PMID 30804502]; SEC23A (BioGRID) [PMID 22863883]; SEC24C (BioGRID) [PMID 27248496]; SEC61B (BioGRID) [PMID 30804502]; SEC63 (BIND) [PMID 15688035]; SEH1L (BioGRID) [PMID 30804502]; SENP2 (BioGRID) [PMID 29969578]; SENP3 (BioGRID) [PMID 30804502]; SEPTIN7 (BioGRID) [PMID 27248496]; SET (BioGRID) [PMID 11163245]; SETD1A (BioGRID) [PMID 27248496]; SETD2 (BioGRID) [PMID 30804502]; SETD7 (BioGRID) [PMID 11779497, 15525938]; SETDB1 (IntAct/BioGRID) [PMID 11959841, 32814053]; SETX (BioGRID) [PMID 30804502]; SF1 (BioGRID) [PMID 22863883, 30804502].
H4C9 interacts with SF3A1 (BioGRID) [PMID 30804502]; SF3A2 (BioGRID) [PMID 30804502]; SF3A3 (BioGRID) [PMID 30804502]; SF3B1 (BioGRID) [PMID 30804502]; SF3B2 (BioGRID) [PMID 30804502]; SF3B3 (IntAct/BioGRID) [PMID 24502978, 30804502]; SF3B4 (BioGRID) [PMID 30804502]; SF3B5 (BioGRID) [PMID 30804502]; SFMBT1 (IntAct/BioGRID) [PMID 17599839, 30804502]; SFPQ (BioGRID) [PMID 30804502]; SFSWAP (BioGRID) [PMID 30804502]; SGF29 (BioGRID) [PMID 30804502]; SGK1 (BIND) [PMID 15688035]; SHANK1 (IntAct/BioGRID) [PMID 30021884]; SHMT1 (BioGRID) [PMID 22863883]; SHMT2 (BioGRID) [PMID 22658674]; SHPRH (IntAct/BioGRID) [PMID 28514442, 31434570, 33961781]; SHQ1 (BIND) [PMID 15688037]; SIAH1 (IntAct/BioGRID) [PMID 25416956]; SIN3A (BioGRID) [PMID 27248496, 30804502]; SIN3B (BioGRID) [PMID 30804502]; SINHCAF (BioGRID) [PMID 22865885, 30804502]; SIRT1 (BIND) [PMID 15469825]; SIRT2 (IntAct) [PMID 21081649]; SIRT3 (BioGRID) [PMID 31108370].
H4C9 interacts with SIRT6 (BioGRID) [PMID 33961781, 34244565]; SIRT7 (BioGRID) [PMID 16618798, 30804502]; SIX2 (BioGRID) [PMID 30804502]; SIX4 (BioGRID) [PMID 30804502]; SKI (BioGRID) [PMID 30804502]; SKIL (BioGRID) [PMID 30804502]; SKOR1 (IntAct) [PMID 24502978]; SKP1 (BioGRID) [PMID 27248496, 30804502]; SLC16A11 (IntAct) [PMID 28666119]; SLC25A3 (BioGRID) [PMID 30804502]; SLC25A4 (BioGRID) [PMID 30804502]; SLC25A5 (IntAct/BioGRID) [PMID 24502978, 30804502]; SLC25A6 (BioGRID) [PMID 30804502]; SLC27A2 (BioGRID) [PMID 30804502]; SLC27A4 (BioGRID) [PMID 30804502]; SLC37A1 (BIND) [PMID 15345777]; SLC7A5 (BioGRID) [PMID 30804502]; SLF1 (BioGRID) [PMID 30804502]; SLF2 (BioGRID) [PMID 30804502]; SLFN11 (BioGRID) [PMID 33536335]; SLFN5 (BioGRID) [PMID 30804502]; SLTM (BioGRID) [PMID 30804502]; SLX9 (BioGRID) [PMID 30804502]; SMAD4 (BioGRID) [PMID 30804502]; SMARCA4 (BioGRID) [PMID 17274598, 30804502].
H4C9 interacts with SMARCA5 (IntAct/BioGRID) [PMID 11691835, 16917504, 27248496, 30804502]; SMARCB1 (IntAct/BioGRID) [PMID 27248496, 30804502, 31759698]; SMARCC1 (BioGRID) [PMID 30804502]; SMARCD1 (BioGRID) [PMID 27248496]; SMARCE1 (BioGRID) [PMID 30804502]; SMC1A (BioGRID) [PMID 30804502]; SMC2 (BioGRID) [PMID 30804502]; SMC4 (BioGRID) [PMID 27248496]; SMCHD1 (BioGRID) [PMID 27248496, 30804502]; SMN1 (BioGRID) [PMID 19928837, 30804502]; SMN2 (BioGRID) [PMID 19928837, 30804502]; SMNDC1 (BioGRID) [PMID 30804502]; SMU1 (BioGRID) [PMID 30804502]; SMYD3 (IntAct/BioGRID) [PMID 24981860]; SNIP1 (BioGRID) [PMID 30804502]; SNRNP200 (BioGRID) [PMID 30804502]; SNRNP27 (BioGRID) [PMID 30804502]; SNRNP40 (BioGRID) [PMID 30804502, 37689310]; SNRNP70 (BioGRID) [PMID 30804502]; SNRPA (BioGRID) [PMID 30804502]; SNRPA1 (BioGRID) [PMID 30804502]; SNRPB2 (BioGRID) [PMID 30804502]; SNRPC (BioGRID) [PMID 30804502]; SNRPD1 (BioGRID) [PMID 30804502]; SNRPD2 (BioGRID) [PMID 30804502].
H4C9 interacts with SNRPD3 (BioGRID) [PMID 27248496, 30804502]; SNRPE (BioGRID) [PMID 30804502]; SNRPF (BIND/BioGRID) [PMID 15616580, 30804502]; SNRPG (BioGRID) [PMID 30804502]; SNRPN (BioGRID) [PMID 27248496, 30804502]; SNU13 (BioGRID) [PMID 30804502]; SNW1 (BioGRID) [PMID 30804502]; SNX3 (BIND) [PMID 15688035]; SOAT1 (BioGRID) [PMID 30804502]; SOAT2 (BIND) [PMID 15616580]; SOD1 (BIND) [PMID 15345777]; SON (BioGRID) [PMID 30804502]; SP1 (BIND/BioGRID) [PMID 15616580, 30804502]; SP110 (BioGRID) [PMID 30804502]; SP2 (BioGRID) [PMID 30804502]; SPCS2 (BioGRID) [PMID 30804502]; SPDL1 (BioGRID) [PMID 30258100]; SPEN (BioGRID) [PMID 30804502]; SPHK1 (IntAct) [PMID 24759103]; SPOP (BioGRID) [PMID 32905556]; SPRTN (BioGRID) [PMID 33567341]; SPTA1 (BioGRID) [PMID 30804502]; SPTAN1 (BioGRID) [PMID 27248496]; SPTBN1 (BioGRID) [PMID 27248496]; SPTY2D1 (BioGRID) [PMID 30804502, 33961781].
H4C9 interacts with SQOR (BioGRID) [PMID 30804502]; SRBD1 (BioGRID) [PMID 30804502]; SRC (BioGRID) [PMID 33961781]; SRCAP (IntAct/BioGRID) [PMID 24463511, 27248496, 30804502]; SREBF1 (BioGRID) [PMID 30804502]; SRFBP1 (BioGRID) [PMID 30804502]; SRP14 (BioGRID) [PMID 30804502]; SRP72 (BioGRID) [PMID 27248496]; SRP9 (BioGRID) [PMID 30804502]; SRPRA (BioGRID) [PMID 30804502]; SRPRB (BioGRID) [PMID 30804502]; SRRM1 (BioGRID) [PMID 30804502]; SRRM2 (BioGRID) [PMID 30804502]; SRRT (BioGRID) [PMID 30804502]; SRSF1 (BioGRID) [PMID 30804502]; SRSF10 (BioGRID) [PMID 30804502]; SRSF11 (BioGRID) [PMID 30804502]; SRSF2 (BioGRID) [PMID 30804502]; SRSF3 (BioGRID) [PMID 30804502]; SRSF4 (BioGRID) [PMID 30804502]; SRSF5 (BioGRID) [PMID 30804502]; SRSF6 (BioGRID) [PMID 30804502]; SRSF7 (BioGRID) [PMID 30804502]; SRSF8 (BioGRID) [PMID 30804502]; SRSF9 (BioGRID) [PMID 30804502].
H4C9 interacts with SS18L2 (BioGRID) [PMID 30804502]; SSB (BioGRID) [PMID 27248496, 35831314]; SSBP1 (IntAct/BioGRID) [PMID 22453275, 27248496]; SSR1 (BioGRID) [PMID 34079125]; SSR3 (BIND/BioGRID) [PMID 15688037, 30804502]; SSRP1 (IntAct/BioGRID) [PMID 21969370, 24463511, 28514442, 30804502, 33961781, 35271311 and 1 more]; STAG2 (BioGRID) [PMID 27248496, 30804502]; STAR (BIND) [PMID 15765097]; STAU1 (BioGRID) [PMID 30948266]; STEEP1 (BioGRID) [PMID 30804502]; STOM (BioGRID) [PMID 30804502]; STT3B (BioGRID) [PMID 30804502]; SUB1 (BioGRID) [PMID 30804502]; SUCO (IntAct/BioGRID) [PMID 30021884]; SUDS3 (BioGRID) [PMID 30804502]; SUMO1 (BioGRID) [PMID 30804502]; SUMO3 (BioGRID) [PMID 30804502]; SUN2 (BioGRID) [PMID 30804502]; SUPT16H (IntAct/BioGRID) [PMID 24463511, 27248496, 28514442, 30804502, 33961781, 35320725 and 1 more]; SUPT20H (BioGRID) [PMID 30804502]; SUPT3H (BioGRID) [PMID 30804502]; SUPT5H (BioGRID) [PMID 30804502]; SUPT6H (BioGRID) [PMID 30804502]; SUPT7L (BioGRID) [PMID 30804502]; SURF6 (BioGRID) [PMID 30804502].
H4C9 interacts with SUZ12 (BioGRID) [PMID 24457600, 27248496, 30804502]; SVIL (IntAct/BioGRID) [PMID 30021884]; SYDE2 (IntAct/BioGRID) [PMID 30021884]; SYF2 (BioGRID) [PMID 30804502]; SYMPK (BioGRID) [PMID 30804502]; SYNCRIP (BioGRID) [PMID 27248496, 30804502]; SYNE3 (BioGRID) [PMID 34079125]; SYNJ1 (BIND) [PMID 15345777]; TADA2A (BioGRID) [PMID 30804502]; TADA2B (BioGRID) [PMID 30804502]; TADA3 (BIND/BioGRID) [PMID 15688037, 30804502]; TAF1 (BioGRID) [PMID 14731392, 20393127, 27248496, 34056863]; TAF10 (BioGRID) [PMID 30804502]; TAF12 (DIP/BioGRID) [PMID 8598932, 30804502]; TAF15 (BioGRID) [PMID 8598932, 30804502]; TAF1A (BioGRID) [PMID 11163245, 15136563]; TAF1B (BioGRID) [PMID 15136563, 17179179]; TAF1C (BioGRID) [PMID 30804502]; TAF1L (BioGRID) [PMID 30804502]; TAF3 (BioGRID) [PMID 17884155]; TAF4 (BioGRID) [PMID 30804502]; TAF5 (BioGRID) [PMID 27248496, 30804502]; TAF5L (BioGRID) [PMID 30804502]; TAF6 (BioGRID) [PMID 27248496, 30804502]; TAF6L (BioGRID) [PMID 30804502].
H4C9 interacts with TAF7 (BioGRID) [PMID 30804502]; TAF9 (DIP/BioGRID) [PMID 8598932, 30804502]; TAF9B (BioGRID) [PMID 30804502]; TAPBP (BioGRID) [PMID 30804502]; TARDBP (BioGRID) [PMID 30804502]; TASOR (BioGRID) [PMID 30804502]; TBC1D1 (BIND) [PMID 15616580]; TBC1D10B (BioGRID) [PMID 27248496]; TBCD (IntAct/BioGRID) [PMID 30021884]; TBK1 (BioGRID) [PMID 37506885]; TBL1X (BIND/BioGRID) [PMID 12628926, 15601853, 30804502]; TBL1XR1 (BIND/BioGRID) [PMID 12628926, 30804502]; TBL2 (BioGRID) [PMID 30804502]; TBL3 (BioGRID) [PMID 30804502]; TBRG1 (BioGRID) [PMID 30804502]; TBX3 (BIND/BioGRID) [PMID 15616580, 30804502]; TBX5 (BioGRID) [PMID 35182466]; TCERG1 (BioGRID) [PMID 30804502]; TCF19 (BioGRID) [PMID 29042441]; TCF20 (BioGRID) [PMID 27248496, 30804502]; TCF3 (BioGRID) [PMID 30804502]; TCF7L2 (BioGRID) [PMID 30804502]; TCOF1 (BioGRID) [PMID 30804502]; TEAD1 (BioGRID) [PMID 30804502]; TEAD3 (BioGRID) [PMID 30804502].
H4C9 interacts with TECR (BioGRID) [PMID 30804502]; TERF1 (BioGRID) [PMID 30804502]; TERF2 (BioGRID) [PMID 30804502]; TERF2IP (IntAct/BioGRID) [PMID 21044950, 30804502]; TET3 (BioGRID) [PMID 30804502]; TEX101 (IntAct/BioGRID) [PMID 30097533]; TFAM (IntAct/BioGRID) [PMID 22453275, 30804502]; TFAP2A (BioGRID) [PMID 30804502]; TFAP2C (BioGRID) [PMID 30804502]; TFAP2D (BioGRID) [PMID 30804502]; TFAP4 (BioGRID) [PMID 30804502]; TFCP2 (BioGRID) [PMID 30804502, 31501420]; TFE3 (BioGRID) [PMID 30804502]; TFEB (BIND/BioGRID) [PMID 15688035, 30804502]; TFF1 (BIND) [PMID 15019994, 15345777]; TFIP11 (BioGRID) [PMID 30804502]; TFPT (BioGRID) [PMID 30804502]; TGFBR2 (BIND/IntAct) [PMID 15688037, 19088080]; TGOLN2 (BioGRID) [PMID 35696571]; THAP1 (BioGRID) [PMID 30804502]; THAP4 (BioGRID) [PMID 30804502]; THAP7 (BioGRID) [PMID 15561719]; THBS3 (BIND) [PMID 15765097]; THEM6 (BioGRID) [PMID 30804502]; THOC1 (BioGRID) [PMID 30804502].
H4C9 interacts with THOC2 (BioGRID) [PMID 30804502]; THOC3 (BioGRID) [PMID 30804502]; THOC5 (BioGRID) [PMID 30804502]; THOC6 (BioGRID) [PMID 30804502]; THOC7 (BioGRID) [PMID 30804502]; THRAP3 (BioGRID) [PMID 30804502]; TICRR (BioGRID) [PMID 30804502]; TIGD2 (BioGRID) [PMID 30804502]; TIGD5 (BioGRID) [PMID 30804502]; TIMM13 (BioGRID) [PMID 27248496, 30804502]; TIMM50 (BioGRID) [PMID 30804502]; TIMM8A (BioGRID) [PMID 30804502]; TIMM8B (BioGRID) [PMID 30804502]; TIMM9 (BioGRID) [PMID 30804502]; TINF2 (BioGRID) [PMID 30804502]; TJP1 (BioGRID) [PMID 27248496]; TKT (BioGRID) [PMID 27248496]; TLE1 (IntAct) [PMID 24596249]; TLE3 (BioGRID) [PMID 28689657]; TLE4 (BioGRID) [PMID 33361760]; TLX3 (BioGRID) [PMID 30804502]; TM4SF4 (BIND) [PMID 15688037]; TMA16 (BioGRID) [PMID 30804502]; TMEM109 (BioGRID) [PMID 30804502]; TMEM201 (BioGRID) [PMID 30804502].
H4C9 interacts with TMEM209 (BioGRID) [PMID 30804502]; TMEM214 (BioGRID) [PMID 30804502]; TMEM237 (BioGRID) [PMID 30804502]; TMEM33 (BioGRID) [PMID 30804502]; TMEM41B (BioGRID) [PMID 30804502]; TMEM50B (BIND) [PMID 15345777]; TMF1 (IntAct) [PMID 24502978]; TMOD1 (BioGRID) [PMID 33961781]; TMPO (BioGRID) [PMID 28902428, 30804502]; TMTC3 (BioGRID) [PMID 30804502]; TNF (BIND) [PMID 15688035]; TNFAIP3 (BIND) [PMID 15688035]; TNFRSF10B (BIND) [PMID 15765097]; TNFRSF1A (IntAct) [PMID 14743216]; TNPO2 (BioGRID) [PMID 27248496]; TOMM70 (IntAct) [PMID 36217030]; TONSL (IntAct/BioGRID) [PMID 27248496, 28514442, 30804502, 33961781]; TOP1 (BioGRID) [PMID 30804502]; TOP2A (BioGRID) [PMID 27248496, 30804502, 35271311]; TOP2B (BioGRID) [PMID 30804502]; TOP3A (BioGRID) [PMID 30804502]; TOPBP1 (BIND/BioGRID) [PMID 15688037, 24239288, 30804502]; TOR1AIP1 (BioGRID) [PMID 30804502]; TOX4 (BioGRID) [PMID 30804502]; TP53 (BioGRID) [PMID 32807901].
H4C9 interacts with TP53BP1 (IntAct/DIP/BioGRID) [PMID 16415788, 17190600, 22373579, 23377543, 23760478, 25579814 and 4 more]; TP53INP1 (BIND) [PMID 15765097]; TPT1 (IntAct) [PMID 27607350]; TPX2 (BioGRID) [PMID 30804502]; TRA2A (BioGRID) [PMID 30804502]; TRA2B (BioGRID) [PMID 30804502]; TRAM1 (BioGRID) [PMID 30804502]; TRERF1 (BIND) [PMID 15688035]; TREX1 (BIND/BioGRID) [PMID 15688037, 30804502]; TRIM23 (BioGRID) [PMID 35844135]; TRIM24 (IntAct/DIP/BioGRID) [PMID 21164480, 21531907, 31753913]; TRIM25 (IntAct) [PMID 22810585]; TRIM27 (BioGRID) [PMID 30804502]; TRIM28 (DIP/BioGRID) [PMID 21531907, 30804502, 32402252]; TRIM29 (BioGRID) [PMID 26095369, 26381412]; TRIM31 (BioGRID) [PMID 34650049]; TRIM33 (DIP) [PMID 21531907]; TRIM37 (BioGRID) [PMID 33194618]; TRIM55 (BIND) [PMID 15765097]; TRIM67 (BioGRID) [PMID 36215168]; TRIP12 (BioGRID) [PMID 27248496, 30804502]; TRIP4 (BioGRID) [PMID 27684187]; TRMT112 (BioGRID) [PMID 30804502]; TRRAP (IntAct/BioGRID) [PMID 24463511, 27248496, 30804502]; TSPYL1 (BioGRID) [PMID 27248496].
H4C9 interacts with TSPYL5 (IntAct/BioGRID) [PMID 24981860, 35772497]; TTC1 (BioGRID) [PMID 22863883]; TTF1 (BioGRID) [PMID 30804502]; TTF2 (BioGRID) [PMID 30804502]; TTN (BioGRID) [PMID 30804502]; TUBA1A (BioGRID) [PMID 30804502]; TUBA1C (BioGRID) [PMID 27248496, 35831314]; TUBA3C (IntAct/BioGRID) [PMID 28514442]; TUBA3D (IntAct) [PMID 28514442]; TUBB (BioGRID) [PMID 27248496]; TUBB2A (BioGRID) [PMID 30804502]; TUBB4B (BioGRID) [PMID 27248496, 30804502, 35831314]; TUBB8 (BioGRID) [PMID 30804502]; TUBG1 (BioGRID) [PMID 23443559, 27248496]; TWIST1 (IntAct) [PMID 21983900, 24525235]; U2AF1 (BioGRID) [PMID 27248496, 30804502]; U2AF2 (BioGRID) [PMID 27248496, 30804502]; U2SURP (BioGRID) [PMID 27248496, 30804502]; UBA1 (BioGRID) [PMID 27248496]; UBA52 (IntAct/BioGRID) [PMID 30021884]; UBB (BioGRID) [PMID 30021884]; UBC (BioGRID) [PMID 30021884]; UBE2I (BioGRID) [PMID 14578449, 30804502]; UBE2O (BioGRID) [PMID 36273042]; UBN1 (BioGRID) [PMID 30804502].
H4C9 interacts with UBN2 (BioGRID) [PMID 30804502]; UBP1 (BioGRID) [PMID 30804502]; UBQLN1 (BioGRID) [PMID 27248496]; UBQLN2 (BioGRID) [PMID 30442662]; UBQLN4 (BioGRID) [PMID 27248496, 30804502]; UBR7 (BioGRID) [PMID 30923315, 34786730]; UBTF (BioGRID) [PMID 30804502]; UCHL5 (BioGRID) [PMID 21800051, 30804502]; UFL1 (BioGRID) [PMID 32807901]; UHRF1 (BioGRID) [PMID 30804502]; UIMC1 (BioGRID) [PMID 30804502]; ULBP3 (BIND) [PMID 15688035]; UQCRH (BioGRID) [PMID 30804502]; URB1 (BIND/BioGRID) [PMID 15345777, 30804502]; URB1-AS1 (BIND) [PMID 15345777]; USF1 (BioGRID) [PMID 30804502]; USF2 (BioGRID) [PMID 30804502]; USF3 (IntAct/BioGRID) [PMID 30021884]; USP14 (BioGRID) [PMID 30425250]; USP15 (BioGRID) [PMID 31952546]; USP16 (BioGRID) [PMID 21090589]; USP18 (BioGRID) [PMID 29285303]; USP3 (BioGRID) [PMID 30804502]; USP36 (BioGRID) [PMID 30804502]; USP39 (BioGRID) [PMID 30804502].
H4C9 interacts with USP42 (BioGRID) [PMID 30804502]; USP48 (BioGRID) [PMID 27248496, 33903120]; USP7 (BioGRID) [PMID 27248496, 30804502]; UTP15 (IntAct/BioGRID) [PMID 30021884]; UTP18 (BioGRID) [PMID 30804502]; UTP20 (BioGRID) [PMID 30804502]; UTP4 (BioGRID) [PMID 30804502]; UTRN (BioGRID) [PMID 27248496]; VAMP5 (BioGRID) [PMID 30804502]; VAPA (BioGRID) [PMID 30804502, 35271311]; VAPB (BioGRID) [PMID 30804502]; VARS1 (BioGRID) [PMID 27248496]; VCAM1 (IntAct/BioGRID) [PMID 19738201, 22623428]; VCP (BioGRID) [PMID 35562734]; VCPIP1 (BioGRID) [PMID 30804502]; VEZF1 (BioGRID) [PMID 30804502]; VHL (BIND/BioGRID) [PMID 15688037, 22234250, 30804502]; VIM (BioGRID) [PMID 27248496, 30804502]; VIRMA (BioGRID) [PMID 29507755]; VKORC1 (BioGRID) [PMID 30804502]; VPS72 (IntAct/BioGRID) [PMID 24463511, 30804502]; VRK1 (BioGRID) [PMID 28927264]; VRK2 (BioGRID) [PMID 30804502]; VRK3 (BioGRID) [PMID 28927264, 30804502]; VWF (IntAct/BioGRID) [PMID 30021884].
H4C9 interacts with WAC (BioGRID) [PMID 30804502]; WBP2 (BioGRID) [PMID 27578003]; WDR18 (BioGRID) [PMID 30804502]; WDR19 (BIND) [PMID 15616580]; WDR3 (BioGRID) [PMID 30804502]; WDR33 (BioGRID) [PMID 30804502]; WDR36 (BioGRID) [PMID 30804502]; WDR4 (IntAct/DIP/BioGRID) [PMID 26751069]; WDR43 (BioGRID) [PMID 30804502]; WDR5 (BioGRID) [PMID 24360965, 30804502, 33022573]; WDR75 (BioGRID) [PMID 30804502]; WDR76 (BioGRID) [PMID 27248496, 30804502, 31353912]; WDR77 (IntAct/DIP) [PMID 20951943, 23071334, 26912361]; WDR82 (BioGRID) [PMID 27248496, 30804502]; WDR89 (BioGRID) [PMID 30804502]; WIZ (BioGRID) [PMID 27248496, 30804502, 33961781]; WNK1 (BIND) [PMID 15616580]; WRN (BioGRID) [PMID 30804502]; WRNIP1 (BIND) [PMID 15688035]; WTAP (IntAct/BioGRID) [PMID 29507755, 30804502]; WWP1 (BioGRID) [PMID 35264565]; WWP2 (BioGRID) [PMID 25071155, 31048545]; WWTR1 (BioGRID) [PMID 30804502]; XAB2 (BioGRID) [PMID 30804502]; XPC (IntAct/BioGRID) [PMID 27248496, 28514442, 30804502, 33961781].
H4C9 interacts with XPO1 (BioGRID) [PMID 27248496]; XPO7 (BioGRID) [PMID 22863883]; XRCC1 (BioGRID) [PMID 30804502]; XRCC4 (BioGRID) [PMID 35831314]; XRCC5 (IntAct/BioGRID) [PMID 24463511, 27248496, 30804502]; XRCC6 (IntAct/BioGRID) [PMID 24463511, 27248496, 30804502]; XRN2 (BioGRID) [PMID 30804502]; YAF2 (BioGRID) [PMID 30804502]; YAP1 (BioGRID) [PMID 27684187, 30804502, 31501420]; YARS1 (BioGRID) [PMID 27248496]; YBX1 (BioGRID) [PMID 27248496]; YBX3 (BioGRID) [PMID 35831314]; YEATS2 (BioGRID) [PMID 30804502]; YEATS4 (BioGRID) [PMID 30804502]; YIPF5 (BioGRID) [PMID 30804502]; YLPM1 (BioGRID) [PMID 30804502]; YTHDC1 (BioGRID) [PMID 30804502]; YWHAB (BioGRID) [PMID 27248496]; YWHAE (BioGRID) [PMID 19766566, 20462248]; YWHAG (IntAct) [PMID 32814053]; YWHAQ (BioGRID) [PMID 15161933, 20618440, 27248496]; YWHAZ (IntAct/BioGRID) [PMID 15161933, 19766566, 20618440, 27248496]; YY1 (IntAct/BioGRID) [PMID 30021884, 30804502]; ZBED4 (BioGRID) [PMID 30804502]; ZBTB14 (BioGRID) [PMID 30804502].
H4C9 interacts with ZBTB17 (BioGRID) [PMID 30804502]; ZBTB20 (BioGRID) [PMID 30804502]; ZBTB39 (BioGRID) [PMID 30804502]; ZBTB44 (BioGRID) [PMID 30804502]; ZBTB7A (BioGRID) [PMID 30804502]; ZBTB7B (BioGRID) [PMID 30804502]; ZC3H11A (BioGRID) [PMID 30804502]; ZC3H13 (BioGRID) [PMID 30804502]; ZC3H14 (BioGRID) [PMID 30804502]; ZC3H18 (IntAct/BioGRID) [PMID 29298432, 30804502]; ZC3H8 (BioGRID) [PMID 30804502]; ZC3HAV1 (BioGRID) [PMID 30804502]; ZCCHC7 (BioGRID) [PMID 30804502]; ZCCHC8 (BioGRID) [PMID 30804502]; ZFAT (BIND) [PMID 15765097]; ZFC3H1 (BioGRID) [PMID 30804502]; ZFP64 (BioGRID) [PMID 30804502]; ZFR (BioGRID) [PMID 27248496, 30804502]; ZFX (BioGRID) [PMID 30804502]; ZIC5 (BioGRID) [PMID 30804502]; ZKSCAN8 (BioGRID) [PMID 30804502]; ZMYM2 (BioGRID) [PMID 27248496, 30804502]; ZMYM3 (BioGRID) [PMID 27248496, 30804502]; ZMYM4 (BioGRID) [PMID 30804502]; ZMYND11 (BioGRID) [PMID 25593309, 35705031].
H4C9 interacts with ZMYND8 (BioGRID) [PMID 25593309, 26655721, 27248496, 30804502, 31753913]; ZNF106 (BioGRID) [PMID 30804502]; ZNF146 (BioGRID) [PMID 30804502]; ZNF148 (BioGRID) [PMID 30804502]; ZNF205 (BioGRID) [PMID 30804502]; ZNF219 (BioGRID) [PMID 30804502]; ZNF221 (BioGRID) [PMID 30804502]; ZNF276 (BioGRID) [PMID 30804502]; ZNF281 (BioGRID) [PMID 30804502]; ZNF318 (BioGRID) [PMID 30804502]; ZNF319 (BioGRID) [PMID 30804502]; ZNF326 (BioGRID) [PMID 30804502]; ZNF330 (BioGRID) [PMID 34079125]; ZNF395 (BioGRID) [PMID 30804502]; ZNF48 (BioGRID) [PMID 30804502]; ZNF512B (BioGRID) [PMID 30804502, 33961781]; ZNF598 (BioGRID) [PMID 28685749]; ZNF609 (BioGRID) [PMID 30804502]; ZNF629 (BioGRID) [PMID 30804502]; ZNF638 (BioGRID) [PMID 30804502]; ZNF644 (BioGRID) [PMID 30804502]; ZNF668 (BioGRID) [PMID 30804502]; ZNF687 (BioGRID) [PMID 30804502]; ZNF727 (BioGRID) [PMID 29104064]; ZNF740 (BioGRID) [PMID 30804502].
H4C9 interacts with ZNF768 (BioGRID) [PMID 30804502]; ZNF845 (BioGRID) [PMID 30804502]; ZNHIT1 (BioGRID) [PMID 30804502]; ZRANB1 (BioGRID) [PMID 35944360]; ZSCAN21 (BioGRID) [PMID 30804502]; ZSCAN29 (BioGRID) [PMID 30804502]; ZSCAN30 (BioGRID) [PMID 30804502]; ZSCAN5A (BioGRID) [PMID 30804502]; ZYX (BioGRID) [PMID 22863883]; ZZZ3 (BioGRID) [PMID 30804502].
H4C9 is affected by double-stranded DNA (IntAct) [PMID 14681455, 20498094, 21812398, 24311584, 26694698]; double-stranded DNA fragment (IntAct) [PMID 14681455, 18097444, 23324462].
H4C9 is in a complex with ASF1A (CORUM) [PMID 14718166, 22407294]; ASF1B (CORUM) [PMID 14718166]; CALM1 (CORUM) [PMID 16522924]; CALM2 (CORUM) [PMID 16522924]; CALM3 (CORUM) [PMID 16522924]; CALR (CORUM) [PMID 16522924]; CDAN1 (CORUM) [PMID 22407294]; CENPA (IntAct/CORUM) [PMID 14681455, 18097444, 21478274, 23324462, 27499292]; CENPB (CORUM) [PMID 27499292]; CENPC (CORUM) [PMID 27499292]; CENPH (CORUM) [PMID 27499292]; CENPI (CORUM) [PMID 27499292]; CENPL (CORUM) [PMID 27499292]; CENPN (CORUM) [PMID 27499292]; CENPT (CORUM) [PMID 27499292]; CHAF1A (CORUM) [PMID 14718166]; CHAF1B (CORUM) [PMID 14718166]; CREBBP (CORUM) [PMID 15607978]; DNTT (CORUM) [PMID 12786946]; DNTTIP2 (CORUM) [PMID 12786946]; EIF3L (CORUM) [PMID 16522924]; H2AC1 (CORUM) [PMID 27499292]; H2AC20 (CORUM) [PMID 12786946]; H2AC4 (IntAct) [PMID 14681455, 18097444, 20498094, 21812398, 23324462, 26694698]; H2AC8 (IntAct) [PMID 14681455, 18097444, 20498094, 21812398, 23324462, 26694698].
H4C9 is in a complex with H2AX (CORUM) [PMID 16522924]; H2AZ1 (IntAct) [PMID 14681455, 24311584]; H2AZ2 (IntAct) [PMID 14681455, 24311584]; H2BC11 (IntAct) [PMID 14681455, 18097444, 20498094, 21812398, 23324462, 24311584 and 1 more]; H2BC14 (CORUM) [PMID 16522924]; H2BC21 (CORUM) [PMID 12786946]; H2BC26 (CORUM) [PMID 16522924]; H2BC3 (CORUM) [PMID 16522924, 27499292]; H3-3A (CORUM) [PMID 14718166]; H3-3B (CORUM) [PMID 14718166]; H3-4 (IntAct) [PMID 14681455, 20498094]; H3C1 (IntAct/CORUM) [PMID 12786946, 14681455, 14718166, 15607978, 21812398, 22407294 and 2 more]; H3C10 (IntAct/CORUM) [PMID 12786946, 14681455, 14718166, 15607978, 21812398, 22407294 and 2 more]; H3C11 (IntAct/CORUM) [PMID 12786946, 14681455, 14718166, 15607978, 21812398, 22407294 and 2 more]; H3C12 (IntAct/CORUM) [PMID 12786946, 14681455, 14718166, 15607978, 21812398, 22407294 and 2 more]; H3C13 (IntAct) [PMID 14681455, 26694698]; H3C14 (IntAct) [PMID 14681455, 26694698]; H3C15 (IntAct) [PMID 14681455, 26694698]; H3C2 (IntAct/CORUM) [PMID 12786946, 14681455, 14718166, 15607978, 21812398, 22407294 and 2 more]; H3C3 (IntAct/CORUM) [PMID 12786946, 14681455, 14718166, 15607978, 21812398, 22407294 and 2 more]; H3C4 (IntAct/CORUM) [PMID 12786946, 14681455, 14718166, 15607978, 21812398, 22407294 and 2 more]; H3C6 (IntAct/CORUM) [PMID 12786946, 14681455, 14718166, 15607978, 21812398, 22407294 and 2 more]; H3C7 (IntAct/CORUM) [PMID 12786946, 14681455, 14718166, 15607978, 21812398, 22407294 and 2 more]; H3C8 (IntAct/CORUM) [PMID 12786946, 14681455, 14718166, 15607978, 21812398, 22407294 and 2 more]; HAT1 (CORUM) [PMID 14718166].
H4C9 is in a complex with HES1 (CORUM) [PMID 15607978]; HIRA (CORUM) [PMID 14718166]; HJURP (CORUM) [PMID 21478274, 27499292]; HNRNPR (CORUM) [PMID 16522924]; HSPA5 (CORUM) [PMID 16522924]; IPO4 (CORUM) [PMID 14718166, 22407294]; KAT2B (CORUM) [PMID 15607978]; MCM2 (CORUM) [PMID 26186914]; NASP (CORUM) [PMID 14718166]; NONO (CORUM) [PMID 15607978]; NPM1 (CORUM) [PMID 16522924]; PABPC1 (CORUM) [PMID 16522924]; PARP1 (CORUM) [PMID 15607978]; POLR2A (CORUM) [PMID 15607978]; PTCD3 (CORUM) [PMID 16522924]; RBBP4 (CORUM) [PMID 14718166]; RSF1 (CORUM) [PMID 27499292]; SRC (CORUM) [PMID 15607978]; SRSF1 (CORUM) [PMID 26186914]; SSB (CORUM) [PMID 16522924]; SSRP1 (CORUM) [PMID 16522924, 27499292]; SUPT16H (CORUM) [PMID 16522924, 27499292]; YBX3 (CORUM) [PMID 16522924].